GO term: ciliary neurotrophic factor-mediated signaling pathway
Species: Gallus gallus
Database: Gene Ontology annotations
Description: The series of molecular signals initiated by the binding of a ciliary neurotrophic factor (CNTF) to its receptor on the surface of a target cell, and ending with the regulation of a downstream cellular process, e.g. transcription.
Identifier: GO:0070120
Synonyms: ciliary neurotrophic factor-mediated signalling pathway; CNTF-mediated signaling pathway
Parent terms: is a cytokine-mediated signaling pathway
Aspect: biological process
Evidence codes: IBA biological aspect of ancestor; IEA electronic annotation; ISS sequence or structural similarity

Genes annotated directly (2):
- CNTF (ciliary neurotrophic factor): involved in, IEA; ISS; IBA
- CNTFR (ciliary neurotrophic factor receptor): involved in, IBA; IEA

Genes annotated directly: involved in, IEA (6):
- IL6R (interleukin 6 receptor)
- IL6ST (interleukin 6 signal transducer)
- JAK1 (Janus kinase 1)
- JAK2 (Janus kinase 2)
- LIFR (LIF receptor subunit alpha)
- STAT3 (signal transducer and activator of transcription 3)
